# TG(20:0/14:0/20:2n6)

Organism: Homo sapiens
Source: Harmonizome dataset HMDB Metabolites of Enzymes
Set type: metabolite
Association: protein-metabolite associations by manual literature curation
Measurement: association by literature curation

Genes (34):
CPT1B MOGAT3 APOB CES1 LIPG APOA5 PNPLA3 PLB1 LIPC LIPF APOC3 MTTP CPT1A CETP MGLL APOA4 CD36 MOGAT1 SLC27A1 DGAT1 LIPE CPT2 DGAT2 APOE PNLIP
PNLIPRP2 CEL PNLIPRP1 MOGAT2 LIPA LPL PNPLA4 APOA1 P4HB

Link: http://www.hmdb.ca/metabolites/HMDB45490
